Organism: Mus musculus (genes given as human orthologs)
Source: ChEA3, literature ChIP-seq library
Content: genes bound by the factor in one published ChIP-seq study

Putative targets (555):
TRMT2A CPT1C HOOK1 NTAN1 PDX1 UBB HES3 AKAP8 LMO1 PARD6A MYL4 NUDCD3 MAD2L2 TRUB2 KHDRBS1 PAX6 ALDH6A1 SPP2 RFX1 CRYL1 PTGES2 CDK2AP1 CDK16 RPL35A ARSK
TRAPPC3 HSPA1L ENSA MAPRE2 UQCRB SON FBXW7 PCSK9 BCL6B MIA2 EIF2AK3 BLZF1 HNF4G GNG4 PIGZ PSMB8 PDLIM3 ATF4 GOT1 SLBP TIPE2 NUF2 TNFRSF1A TSPYL2 MRPL1
RPA3 STIP1 BRINP1 TOP3A PDCD10 PLEKHG6 NBR1 NME7 EIF3D HNRNPA1 AMPH GPR3 ZCCHC7 MAGI3 PARD3 TMEM208 MTMR4 ELL DECR2 NDUFB5 MESD SMARCAL1 PCP4 IFT122 SERBP1
AASDHPPT DBT STAT3 GCAT LIMK1 RPUSD1 PHTF2 FRZB GART DCAF11 POP4 DDX3X PAICS MIS12 ARHGAP12 COX11 TCEAL8 PDE6C PTRH2 UBE3B AP3M1 ZC3H6 DHX29 DNAI7 MTFR1
HSDL2 NUSAP1 HNRNPUL1 MAST2 GALR1 MAGEH1 WDFY2 SP2 ZMIZ1 TBP NOLC1 HEXIM1 DNAJC4 RNASE4 FBH1 CIDEA OSBPL3 SLC8B1 APIP C1QA PRKN IMP4 ZWINT PDE6D CACYBP
KLF10 RNF4 BAALC ALG14 POLQ MYNN MSH5 MEIS3 NIF3L1 ZNG1A TIMM10 ANKRD49 COPS2 CPT1A ART5 RAPGEF3 INSIG1 NDC80 IRF3 NARF MFAP1 ALDH5A1 SFXN3 NUCKS1 SETD4
SIN3A MYT1 PKM SNCA GOSR2 NEUROD1 GNA13 IFT27 SRPRA LEPROT MLLT3 SH3BP5L PABPN1 METTL1 MRPL46 AKT1S1 AVPI1 MUTYH NEIL1 DPH3 CTSA TOMM40 SLC25A36 FUS SHC1
YIF1A HSP90AB1 DRC3 ADAR SDF2 CCT3 ANKMY2 GRAMD1A ARHGAP27 BRIX1 ACOX3 BCAS3 SLC4A10 CCNDBP1 BET1 AP4M1 PRPF3 PRKDC SLC27A1 KBTBD3 MYLIP PPOX MTREX LMF2 MON1B
PRCP CDC45 PDK2 CNOT4 GTPBP4 GRN SLC37A4 TST CDK5 KCTD7 AHCY CEBPZ R3HDM1 GUK1 UQCRQ MCAM LRRC41 TPRKB GABARAPL2 NICN1 RPL15 EXOSC5 CAMTA2 ASB6 TMEM97
DERL1 ATF7 TBL2 NDUFB11 NECTIN3 SLC25A25 WASF1 PLIN3 CDIPT RTN4IP1 EIF2B4 KCNIP3 ZMYND8 STT3A PRCC LIMS1 SLC25A35 RFX6 DLL3 POLI STK40 CLSTN3 MCRS1 BLVRB EBF2
DHRS3 NUP210 AP3B1 SYT4 IDH1 ELP3 SYT1 GABARAPL1 DEDD2 PSMC4 AKAP12 IGHMBP2 CCPG1 TMEM63A UNC45A SLX1B DCUN1D3 MED9 SKAP2 RPL13A SLC18A1 ETV1 RHPN1 ERH SLC2A5
ELOC NAP1L3 TPBG AAMP OGFOD2 MAP3K11 CHTF18 M6PR ZNF148 NDUFS8 MX2 VPS28 EIF3H ETS2 MECP2 THBD POLR2A ZFPM1 SRP54 STK25 TOMM7 KLF16 TACC3 MRE11 CCDC77
KLHL26 CBX5 OPN3 MYT1L SMCR8 FEM1B F8A1 PLA2G2C NONO MTPAP PARP3 SEC61G MMGT1 CRIPT ABCD1 THNSL1 UBA3 VPS25 GRAMD2B PNPLA8 ATP6V1G2 VAMP1 ABT1 SLC7A8 DDX5
ST3GAL5 GABARAP HSPA14 ADH1A C1QTNF1 VRK3 MVD MRPL32 MNT CHEK2 ALKBH5 LDAF1 CNOT9 CD164 HACL1 FBXL15 RRP9 ADK MCTS2 LY6E PRPF38A PER1 ACOT8 RPS27L RIOK2
MRPS31 BLCAP TAGLN3 FKBPL SFXN5 DCPS LDLRAP1 SH3KBP1 MED31 FOS SHOC2 MCM7 CISH PCDHGC3 SCHIP1 CDC26 DCTN5 POP1 POP7 FBXL6 ZMAT5 RANBP10 MRPL24 CSNK1G1 MTHFD1
PTDSS1 DAPK3 RPS27A ACY1 TOM1L2 RHOQ NUP88 GSTM4 UXT PPP1R10 UFD1 AFMID ABCC10 S100A1 TIMM17A ACSS2 GADD45A PTPRN STXBP5L SLC43A2 CS CDK11B LDLR HOOK2 ID2
MBOAT7 CXCR4 MCM8 ATP5MK RUNDC3A ATM MRPL28 KIF20A TBC1D17 BCCIP BZW2 GTPBP8 SGIP1 ZBTB5 NEK8 PTBP1 EIF3K MRPS28 LRFN5 ABHD11 MANF GABPB2 HSD17B12 PIGP TMEM59
DDX54 COPG1 ARHGEF1 TNFAIP1 INSL3 DHX38 PIKFYVE NT5C3A SYVN1 CBLL1 ASF1B ANO10 FUNDC2 AGT ATAD1 WBP2 DNAJB11 TCP11L2 EMB ATP5MC1 HPDL RNF40 EXOSC9 GAMT H2BC27P
NUDT2 KLHL1 EYA1 PRMT1 POLR1H KDM6A DUS4L PAFAH1B2 CYTH3 ZSWIM1 RDM1 QPCTL SIGMAR1 HUWE1 FBL HSPA13 KIF4A EEF1B2 OXNAD1 PHF23 PITRM1 TIAL1 COPS4 ETFDH MTARC2
BLNK TAPBP CKS1B CENPC EIF4E3 MPST IDH3G CALU DENND4B GORAB HMGN5 RASSF7 TMEM109 KRTCAP2 SLC2A4 CYB561A3 BIRC2 TMEFF2 PCNA HAT1 LFNG BCAP31 RBM4 TPP2 RDH14
HNRNPL ATP6V0D1 GCG IGFBP4 POLR1G POLG LDHB CACNG4 LRRC46 NFYA ORMDL2 DEPDC1B METTL4 TPI1 RAB30 SPTLC2 HAGH RNF5 EFNA1 HSP90B1 SPHK2 KCTD9 GPX3 CHCHD5 AMACR
PCDHGC4 SMPD1 IGSF1 SSTR3 PPP2R1A ORMDL3 ST18 PPP1R7 DDX42 CAPN10 EIF4E DCUN1D5 PNKD TSNAXIP1 TMX2 WDR37 MCM4 CCT6A CDH7 STOML1 INO80E DPF3 VPS45 CCDC28B SARS2
CALR3 MPP2 RAB2B TMEM184C ENY2

Experiment (factor, PMID, method, cell type, species): PDX1 19855005 CHIPCHIP MIN6 MOUSE
